Organism: Bos taurus
Source: Gene Ontology annotations
Aspect: biological process
Evidence codes: IEA electronic annotation

Genes annotated directly (1):
- LRPPRC (leucine rich pentatricopeptide repeat containing): involved in, IEA

GO term: negative regulation of mitochondrial mRNA catabolic process
Any process that stops, prevents or reduces the frequency, rate or extent of mitochondrial mRNA catabolic process.
Identifier: GO:1905638
Synonyms: down regulation of mitochondrial mRNA catabolic process; down-regulation of mitochondrial mRNA catabolic process; downregulation of mitochondrial mRNA catabolic process
Parent terms: is a negative regulation of mitochondrial RNA catabolic process; is a negative regulation of mRNA catabolic process; is a regulation of mitochondrial mRNA catabolic process
Regulates: negatively regulates mitochondrial mRNA catabolic process
